# Muscle contraction

Organism: Homo sapiens
Source: miEAA, miRPathDB Reactome mature

microRNAs (5):
hsa-miR-1268a, hsa-miR-133a-3p, hsa-miR-3171, hsa-miR-4744, hsa-miR-6825-3p
